# myosin V complex

Organism: Bos taurus
Source: Gene Ontology annotations
Aspect: cellular component
Evidence codes: IEA electronic annotation

A myosin complex containing a dimer of class V myosin heavy chains and associated light chains; involved in intracellular transport. Myosin V is a dimeric molecule consisting of conserved motor domains followed by 6 IQ motifs which bind specific light chains and calmodulin. The tail domain is important for cellular localization and cargo binding and can be divided into an alpha-helical coiled coil region and a C-terminal globular region.

Genes annotated directly (1):
- DYNLL2 (dynein light chain LC8-type 2): part of, IEA

Identifier: GO:0031475
Parent terms: is a unconventional myosin complex
